blue irides
Homo sapiens, Harmonizome dataset HPO Gene-Disease Associations

A markedly blue coloration of the iris. (Human Phenotype Ontology, HP_0000635)

Link: http://compbio.charite.de/hpoweb/showterm?id=HP:0000635
Set type: phenotype
Association: gene-phenotype associations by mapping disease genes to disease phenotypes
Measurement: association by data aggregation

Genes (18):
- CDKL5 (cyclin dependent kinase like 5)
- EDN3 (endothelin 3)
- EDNRB (endothelin receptor type B)
- HERC2 (HECT and RLD domain containing E3 ubiquitin protein ligase 2)
- MECP2 (methyl-CpG binding protein 2)
- MITF (melanocyte inducing transcription factor)
- OCA2 (OCA2 melanosomal transmembrane protein)
- PAH (phenylalanine hydroxylase)
- PAX3 (paired box 3)
- PDE4D (phosphodiesterase 4D)
- PRKAR1A (protein kinase cAMP-dependent type I regulatory subunit alpha)
- SLC45A2 (solute carrier family 45 member 2)
- SOS1 (SOS Ras/Rac guanine nucleotide exchange factor 1)
- SOX10 (SRY-box transcription factor 10)
- TP63 (tumor protein p63)
- TYR (tyrosinase)
- UBE3A (ubiquitin protein ligase E3A)
- UROC1 (urocanate hydratase 1)
